# regulation of cell cycle process (GO:0010564)

Organism: Drosophila melanogaster
Source: FlyEnrichr library GO Biological Process 2018
Set type: genes annotated to a Gene Ontology biological process

Genes (42):
- 14-3-3epsilon (14-3-3epsilon)
- ago (archipelago)
- Asciz (ASCIZ zinc finger protein)
- aurA (aurora A)
- aurB (aurora B)
- Brca2 (BRCA2, DNA repair associated)
- CG17493 (uncharacterized protein)
- CG31802 (uncharacterized protein)
- cindr (CIN85 and CD2AP related)
- CycA (Cyclin A)
- CycB (Cyclin B)
- CycB3 (Cyclin B3)
- CycD (Cyclin D)
- CycE (Cyclin E)
- CycG (Cyclin G)
- CycJ (Cyclin J)
- dgt3 (dim gamma-tubulin 3)
- dgt4 (dim gamma-tubulin 4)
- dgt5 (dim gamma-tubulin 5)
- dgt6 (dim gamma-tubulin 6)
- east (enhanced adult sensory threshold)
- endos (endosulfine)
- fbl (fumble)
- fzr (fizzy-related)
- gwl (greatwall)
- Klp3A (Kinesin-like protein at 3A)
- kni (knirps)
- knrl (knirps-like)
- mei-41 (meiotic 41)
- mio (missing oocyte)
- Mgtor (Megator)
- Myb (Myb oncogene-like)
- nej (nejire)
- Nek2 (Nek2)
- PolE2 (DNA polymerase epsilon subunit 2)
- Rca1 (Regulator of cyclin A1)
- rux (roughex)
- scra (scraps)
- slmb (supernumerary limbs)
- sti (sticky)
- tum (tumbleweed)
- Xpd (Xeroderma pigmentosum D)
